ZNF569 (zinc finger protein 569)
Homo sapiens, ChEA3 tissue library, brain

Content: genes co-expressed with the factor in samples of this tissue

Co-expressed genes (300):
NIN, PSMA2P1, CYP4F24P, CLDN23, CTD-2007H13.1, ITGA2, RPL7P28, RP11-629B11.4, AC093166.3, RP11-197P3.1, RBM41, NAB1, ARRDC4, CAMK2D, ENPP7P4, TAF1, RP11-575G13.2, EHHADH, S100A7A, KNL1, NAA15, TTL, ENPP7P8, USP12PY, RP11-258C19.4,
ATRX, CTD-2017C7.3, MSANTD1, SYNE2, POLB, CCDC68, RPL7P57, CTB-52I2.4, C14orf93, ARRDC3, RP11-439I14.1, CNOT2, ANGPTL3, MTND2P5, RIF1, NDUFB8P1, PTPN2P2, MTND5P13, PSMD12P1, RP11-550F7.1, TXNL1P1, SRFBP1, G6PC2, NOL11, NUF2,
ZNF662, SLC39A10, SLC25A31, RPL7L1P1, XCR1, PDCD4, INSL6, ENTPD2, AC006011.4, RERGL, RP11-478B9.3, HDX, ID4, PUM2, NCAPGP1, CLIC2, UBR2, ZNF33CP, RNF5P1, OTOR, TBX1, UTP25, CTC-303L1.1, ENPP7P7, SCART1,
SHC4, CHD9, MFAP1, RP11-1070A24.1, CFL1P7, CCDC90B, RP13-122B23.9, LINC01347, SRGAP2, RARS2, SGCE, CDK1, MMP16, CEP350, USP9YP3, CTB-147C22.3, AGO2, ZNF251, PCMTD2, RP11-566K19.11, KIF20B, TRIM6-TRIM34, RP11-611L7.2, BRCA2, SMC3,
TCF24, MRPS21P8, CEP83, GIMAP1, CSNK1A1, POLR2D, PDILT, WTAP, AADACL3, CDCA7, STRN3, RP5-1107A17.2, AC012493.1, ZFX, THADA, CPSF3, BAZ2B, ARID2, ZNF451, AC022182.2, VNN3P, SLC15A2, HTR1D, LRRC49, MTCO3P23,
CTCFL, PPP1CB, RFX3, G2E3, TRAPPC3L, NUSAP1, RNF217, LECT2, SACM1L, RBMXP1, ZNF518B, ARID4A, ZNF765, ETNK1, CWC27, THOC2, IRAK1BP1, ANKRD36C, UBA6, RP11-109N23.5, SBSPON, SEPTIN11, CCDC81, NUP43, PDS5B,
GAS2L3, DMRTA2, RSPRY1, ZMYM5, FAM76A, SLC30A8, LDHAL6CP, GP5, GLYATL1P2, ECT2, VTA1, INTS4P2, CAPZA1, BIVM, MIR1915HG, EPHA1, CBX3P3, AC069063.2, INTS4, RP11-65E22.2, USF1P1, SACK1D, CHCHD6, IVNS1ABP, KCNT2,
POLR2B, SRSF6, KIF14, CDC5L, COPB1, LCLAT1, RP11-157L3.11, NFIB, ZNF385C, TSC22D2, CRCP, RANBP17, PIH1D1, DCLRE1C, WDR35, CSTF1, BAZ1A, ANKFN1, USP3, MORF4L2, APOF, LILRB2, RP11-363I22.3, RAB11A, CPED1,
TMEM265, LINC03043, POTEC, KIF23, RP1-274L7.4, CCDC14, CTD-2522E6.4, CTC-260E6.9, SERPINA10, ZNF292, CLCN3P1, MFAP1P1, PTEN, RP11-169L17.3, SAR1A, PSMD12, RP11-515E23.1, EYS, TRIM6, ESR2, SKAP1, PNRC2, RP11-18O15.1, RACGAP1, TOMM20L,
CARNMT1, DDX43, STMN1, RAB3D, DDX53, SEPTIN10P1, NDFIP1P1, ADGRE2, RPL7L1, NFIA, NXNL2, C6orf62, PEAK3, WDFY2, CYSLTR1, CTD-2301A4.3, NEMF, FCRL5, RBBP7, TMEM33, EIF4E, CARM1LP, TMTC3, RPL23AP67, FAABTP,
FGGY, WEE1, ALPK1, PSMD14, RLF, CKS2, MCPH1, GTF2E1, PARD3, PHC3, RP11-451O13.1, TTK, HTN3, H3-3B, SRGAP2C, PPIAP19, SH3BP2, CCDC82, TPTE2P2, ELMOD2, FER, PARPBP, ESD, RP11-12A20.7, ATP10B,
PHIP, NT5C1B-RDH14, BNIP3L, FIG4, POU2AF1, GLYATL1, DSN1, HLTF, TRA2B, TIGD1, SLC6A4, TRIM36, CALM2, SSBP2, ZBTB43, MARCHF6, ZNF117, RP11-115A14.1, KRT8P15, ANP32E, CTB-88F18.2, BUB1B, NOSTRIN, ZNF543, GADL1
